Organism: Homo sapiens
Source: ChEA3 tissue library, endocrine glands
Content: genes co-expressed with the factor in samples of this tissue

Co-expressed genes (300):
AC135999.2 RP11-1081L13.3 NACAP6 RP11-643N23.1 OR6C6 OR4B2P DSTNP4 AC104306.4 RP1-276J11.3 OR10AA1P JKAMPP1 OR52S1P CTD-2335O3.2 RP4-630J13.1 RP11-1315F8.2 AC083863.5 RP1-152L7.9 TMF1P1 HAUS1P3 ARL2BPP4 RP3-419C19.2 OR5M11 MTND2P20 RP11-547L9.1 SNX19P1
AL031601.4 RP11-534I8.1 CTB-25J19.1 CDCA4P2 MTCO1P17 P2RY10BP RP11-642D6.1 MTND4P21 CTD-2139B15.1 OR10W1 OR2T2 OR2AF1P RBM22P13 RP11-107P7.6 DNAJA1P4 DUTP8 HMGB3P23 PPATP1 PSMA3P1 VN1R71P CTD-2311A18.1 RP11-444J21.2 SUPT20HL2 RP11-759A9.2 RP11-1217F2.22
LIPT1P1 CT45A7 ODF1 RPL35AP3 RPS12P2 RP11-1195F20.7 RP11-81M19.1 PIP5K1P2 PRELID3BP3 KRTAP4-11 RP4-595K12.2 WBP1LP7 RP11-166J5.1 CTSL3P RPL36AP10 RP11-274B18.3 SIGLEC29P GAGE12E ZNF479 CD200R1L RP3-497J21.1 RP11-312A15.3 RP11-139E19.2 RP11-364P2.2 SEPTIN7P5
HNRNPA3P4 RPL31P12 RP11-136I14.3 UBE2V2P2 BANF1P4 PRPS1L1 OR10AE1P GLULP3 CTD-2537I9.19 MIA-RAB4B MAPK6P4 MTND6P7 PRSS41 CTD-2014B16.1 AVP RP11-466C23.5 NPM1P13 RPSAP2 RP11-501C14.7 MRPL9P1 RPSAP60 SYF2P2 WDR45BP1 NPM1P36 RP11-439E19.6
GAPDHP36 RBMXL2 HSPE1P27 LGALS9B FGL1 RP1-121G13.3 CT45A10 KRT18P3 AC005017.2 SDAD1P2 SRD5A3P1 RHOXF1 RTP1 AC015688.3 RP11-415D17.1 RP4-717M23.2 NRBF2P3 CD200R1 RPL7L1P9 VDAC1P10 KRT18P26 AC069154.4 SPIC RP11-40B20.1 FEZ1
TMIGD3 MTND1P11 NPM1P17 RP11-1348G14.7 PGGT1BP1 RP11-139K1.2 DCLRE1CP1 HNRNPA1P31 RP11-82O19.2 TKTL1 GABRA6 ZRSR2P1 RP11-215D10.1 CTD-2370N5.3 RPL7P45 HPGDS HESX1 RP11-507K13.4 CXCR2P1 GSTP1P1 COX7CP1 GPBAR1 RP11-814E24.3 RPL7P16 CIR1P2
AC006028.11 RP11-545M17.3 SLC15A5 RP11-157J24.1 RP5-1009N12.1 SIGLEC14 TMEM14DP LILRA2 RP11-458I7.1 GKN2 KRTAP4-7 ADGRE4P AC104131.1 NPM1P2 RARS1P1 RP11-467H10.1 GLRA2 SEMG1 AC092568.1 SNRPCP4 RPL35P6 AC002056.3 MTND5P15 CARD17P SIGLEC12
FCGR3A FOLR2 OR5K2 PROZ HK3 ITSN1 MTND2P33 GPR84 GNGT2 KRT8P25 CTD-2313J17.3 CT47B1 PRSS46P RPL21P44 NTAN1P2 PHB1P7 KRT8P41 C22orf42 EBI3 GPN3P1 UBE2Q2P6 C1orf162 RPSAP7 TASL PP2D1
OXT DOK2 RNFT1P3 RNASE1 CEACAM4 PHB1P19 ZDHHC11 AC074141.1 SIGLEC9 RP11-1319K7.1 RP11-195E2.2 SAP18P2 KRT8P48 RP5-1097F14.1 IRF8 STX8P1 CRYBB1 HNMT RAB40AL VIM2P SEPTIN7P4 RP11-175P19.2 FABP5P10 ETV7 APBB1IP
CYP2A6 WASF4P ARHGAP25 DAB2 HSF2BP RP11-129H15.4 RANP8 PRMT5P1 RPSAP51 ST6GALNAC4P1 PWP2 CTD-3018O17.6 LINC00265-2P MROH9 RUBCNL WI2-89927D4.1 RP11-754I20.3 UQCRHP2 SIGLEC10 CEBPE ADAD1 FABP5P3 GIMAP1 OFCC1 ABCA11P
CMKLR1 OR2B11 CEACAM21 CYP2T1P ITIH6 CCND3P1 NPM1P47 RPL7P31 TBX19 PRTFDC1 AC010878.3 NPL CD5L CH17-13I23.1 CCR1 RP11-392A14.9 IGSF21 TMSB4XP2 ZKSCAN7P1 LAIR1 HPRT1 NME9 CTA-246H3.11 LAGE3P1 RP11-382A20.1
HAVCR2 HMOX1 GPR34 RP11-435P24.2 POU3F2 NUDT16L2P AC005336.5 OASL RP11-781E19.1 CTB-158E9.2 JAML GAB4 AP000705.8 ZCCHC8 ALG1L14P C1QL3 SETP2 FGD2 RP4-562J12.1 SKP1P1 RP11-278L15.7 HOXA1 VDAC2P3 ZNF200 OR6C72P

Transcription factor: ZNF679 (zinc finger protein 679)
